Organism: Mus musculus
Source: TransmiR v3, ChIP-seq

Level 1: binding at a predicted promoter (144):
mmu-mir-1970b, mmu-mir-695, mmu-mir-6936, mmu-mir-497b, mmu-mir-1956, mmu-mir-6982, mmu-mir-8105, mmu-mir-3083b, mmu-mir-7063, mmu-mir-505, mmu-mir-18a, mmu-mir-8096, mmu-mir-6943, mmu-mir-5135, mmu-mir-12180, mmu-mir-107, mmu-mir-7666, mmu-mir-1945, mmu-mir-6977, mmu-mir-7012, mmu-mir-5098, mmu-mir-191, mmu-mir-6937, mmu-mir-19b-1, mmu-mir-212,
mmu-mir-7673, mmu-mir-484, mmu-mir-6369, mmu-mir-7233, mmu-mir-1946b, mmu-mir-6991, mmu-mir-6940, mmu-mir-1962, mmu-mir-12199, mmu-mir-7212, mmu-mir-151, mmu-mir-126b, mmu-mir-12197, mmu-mir-12187, mmu-mir-5616, mmu-mir-5620, mmu-mir-7578, mmu-mir-12192, mmu-mir-5112, mmu-mir-26a-1, mmu-mir-19a, mmu-mir-451a, mmu-mir-5103, mmu-mir-1970c, mmu-mir-132,
mmu-mir-7055, mmu-mir-875, mmu-mir-6546, mmu-mir-1933, mmu-mir-3473c, mmu-mir-7023, mmu-mir-339, mmu-mir-7688, mmu-mir-187, mmu-mir-718, mmu-mir-7011, mmu-mir-5104b, mmu-mir-6927, mmu-mir-12191, mmu-mir-7030, mmu-mir-6481, mmu-mir-92a-1, mmu-mir-6409, mmu-mir-12193, mmu-mir-7085, mmu-mir-145b, mmu-mir-8116, mmu-mir-12202, mmu-mir-425, mmu-mir-688,
mmu-mir-7671, mmu-mir-3087, mmu-mir-3968, mmu-mir-6978, mmu-mir-17, mmu-mir-1942, mmu-mir-497a, mmu-mir-195a, mmu-mir-8091, mmu-mir-449a, mmu-mir-181c, mmu-mir-8111, mmu-mir-1902, mmu-mir-7094-1, mmu-mir-7060, mmu-mir-219a-1, mmu-mir-762, mmu-mir-5615-1, mmu-mir-20a, mmu-mir-12188, mmu-mir-449c, mmu-mir-6995, mmu-mir-7086, mmu-mir-6926, mmu-mir-138-2,
mmu-mir-21a, mmu-mir-5114, mmu-mir-7220, mmu-mir-12206, mmu-mir-5124a, mmu-mir-7091, mmu-mir-181d, mmu-mir-1932, mmu-mir-6347, mmu-mir-5615-2, mmu-mir-1955, mmu-mir-874, mmu-mir-146b, mmu-mir-8099-1, mmu-mir-7088, mmu-mir-760, mmu-mir-449b, mmu-mir-1668, mmu-mir-5119, mmu-mir-7231, mmu-mir-7b, mmu-mir-8115, mmu-mir-144, mmu-mir-12201, mmu-mir-3057,
mmu-mir-7656, mmu-mir-12185, mmu-mir-92b, mmu-mir-6236, mmu-mir-3102, mmu-mir-6376, mmu-mir-8109, mmu-mir-7048, mmu-mir-7006, mmu-mir-101c, mmu-mir-142a, mmu-mir-12186, mmu-mir-5627, mmu-mir-599, mmu-mir-8120, mmu-mir-3086, mmu-mir-5136, mmu-mir-6374, mmu-mir-7216

Level 2: binding at a promoter supported by high-throughput data (354):
mmu-let-7a-1, mmu-let-7d, mmu-let-7f-1, mmu-let-7f-2, mmu-let-7g, mmu-let-7i, mmu-mir-101b, mmu-mir-103-1, mmu-mir-103-2, mmu-mir-106b, mmu-mir-1190, mmu-mir-1191a, mmu-mir-1192, mmu-mir-1198, mmu-mir-1249, mmu-mir-126a, mmu-mir-128-1, mmu-mir-128-2, mmu-mir-1291, mmu-mir-1306, mmu-mir-140, mmu-mir-148a, mmu-mir-148b, mmu-mir-150, mmu-mir-155,
mmu-mir-15a, mmu-mir-15b, mmu-mir-16-1, mmu-mir-16-2, mmu-mir-181a-1, mmu-mir-181b-1, mmu-mir-1839, mmu-mir-1843a, mmu-mir-1843b, mmu-mir-185, mmu-mir-186, mmu-mir-1892, mmu-mir-1893, mmu-mir-1894, mmu-mir-1896, mmu-mir-1898, mmu-mir-1927, mmu-mir-1929, mmu-mir-1930, mmu-mir-1931, mmu-mir-1934, mmu-mir-1936, mmu-mir-1938, mmu-mir-1947, mmu-mir-1950,
mmu-mir-1951, mmu-mir-1957a, mmu-mir-1958, mmu-mir-1960, mmu-mir-1964, mmu-mir-1966, mmu-mir-1967, mmu-mir-1981, mmu-mir-1982, mmu-mir-207, mmu-mir-210, mmu-mir-211, mmu-mir-219b, mmu-mir-219c, mmu-mir-22, mmu-mir-23b, mmu-mir-24-1, mmu-mir-25, mmu-mir-26a-2, mmu-mir-26b, mmu-mir-27b, mmu-mir-2861, mmu-mir-28a, mmu-mir-29a, mmu-mir-29b-1,
mmu-mir-29b-2, mmu-mir-29c, mmu-mir-301a, mmu-mir-3060, mmu-mir-3061, mmu-mir-3062, mmu-mir-3064, mmu-mir-3066, mmu-mir-3068, mmu-mir-3069, mmu-mir-3075, mmu-mir-3076, mmu-mir-3077, mmu-mir-3082, mmu-mir-3084-1, mmu-mir-3084-2, mmu-mir-3091, mmu-mir-3092, mmu-mir-3094, mmu-mir-3098, mmu-mir-30c-1, mmu-mir-30d, mmu-mir-30e, mmu-mir-3101, mmu-mir-3103,
mmu-mir-3112, mmu-mir-3113, mmu-mir-32, mmu-mir-320, mmu-mir-326, mmu-mir-33, mmu-mir-331, mmu-mir-342, mmu-mir-343, mmu-mir-345, mmu-mir-3473d, mmu-mir-3473e, mmu-mir-3473f, mmu-mir-3473g, mmu-mir-3474, mmu-mir-350, mmu-mir-3535, mmu-mir-3569, mmu-mir-3572, mmu-mir-3618, mmu-mir-378a, mmu-mir-3960, mmu-mir-3971, mmu-mir-423, mmu-mir-466q,
mmu-mir-491, mmu-mir-5100, mmu-mir-5101, mmu-mir-5106, mmu-mir-5113, mmu-mir-5121, mmu-mir-5122, mmu-mir-5123, mmu-mir-5125, mmu-mir-5128, mmu-mir-5130, mmu-mir-5131, mmu-mir-5132, mmu-mir-5133, mmu-mir-5134, mmu-mir-546, mmu-mir-5618, mmu-mir-5619, mmu-mir-5621, mmu-mir-5622, mmu-mir-5623, mmu-mir-5624, mmu-mir-5625, mmu-mir-568, mmu-mir-6345,
mmu-mir-6359, mmu-mir-6371, mmu-mir-6387, mmu-mir-6391, mmu-mir-6399, mmu-mir-6407, mmu-mir-6418, mmu-mir-6516, mmu-mir-6537, mmu-mir-6541, mmu-mir-664, mmu-mir-671, mmu-mir-6769b, mmu-mir-686, mmu-mir-687, mmu-mir-6896, mmu-mir-6897, mmu-mir-6898, mmu-mir-6899, mmu-mir-6900, mmu-mir-6902, mmu-mir-6903, mmu-mir-6904, mmu-mir-6905, mmu-mir-6907,
mmu-mir-6908, mmu-mir-6910, mmu-mir-6911, mmu-mir-6912, mmu-mir-6913, mmu-mir-6914, mmu-mir-6915, mmu-mir-6916, mmu-mir-6918, mmu-mir-692-1, mmu-mir-6920, mmu-mir-6921, mmu-mir-6922, mmu-mir-6924, mmu-mir-6925, mmu-mir-6928, mmu-mir-6929, mmu-mir-693, mmu-mir-6930, mmu-mir-6931, mmu-mir-6932, mmu-mir-6933, mmu-mir-6935, mmu-mir-6942, mmu-mir-6945,
mmu-mir-6946, mmu-mir-6947, mmu-mir-6948, mmu-mir-6951, mmu-mir-6952, mmu-mir-6954, mmu-mir-6955, mmu-mir-6956, mmu-mir-6957, mmu-mir-6958, mmu-mir-6960, mmu-mir-6961, mmu-mir-6964, mmu-mir-6965, mmu-mir-6966, mmu-mir-6967-1, mmu-mir-6967-2, mmu-mir-6968, mmu-mir-697, mmu-mir-6970, mmu-mir-6971, mmu-mir-6973a, mmu-mir-6975, mmu-mir-6976, mmu-mir-6979,
mmu-mir-698, mmu-mir-6984, mmu-mir-6986, mmu-mir-6987, mmu-mir-6988, mmu-mir-6990, mmu-mir-6992, mmu-mir-6993, mmu-mir-6994, mmu-mir-6996, mmu-mir-6997, mmu-mir-6998, mmu-mir-6999, mmu-mir-700, mmu-mir-7002, mmu-mir-7003, mmu-mir-7007, mmu-mir-7008, mmu-mir-7009, mmu-mir-7013, mmu-mir-7015, mmu-mir-7016, mmu-mir-7017, mmu-mir-7019, mmu-mir-702,
mmu-mir-7020, mmu-mir-7021, mmu-mir-7022, mmu-mir-7024, mmu-mir-7026, mmu-mir-7027, mmu-mir-7028, mmu-mir-7029, mmu-mir-7031, mmu-mir-7033, mmu-mir-7034, mmu-mir-7036a, mmu-mir-7036b, mmu-mir-7037, mmu-mir-7038, mmu-mir-7039, mmu-mir-704, mmu-mir-7041, mmu-mir-7042, mmu-mir-7046, mmu-mir-7049, mmu-mir-7051, mmu-mir-7052, mmu-mir-7053, mmu-mir-7054,
mmu-mir-7058, mmu-mir-7059, mmu-mir-706, mmu-mir-7061, mmu-mir-7064, mmu-mir-7065, mmu-mir-7067, mmu-mir-7068, mmu-mir-7069, mmu-mir-707, mmu-mir-7073, mmu-mir-7075, mmu-mir-7077, mmu-mir-7078, mmu-mir-7079, mmu-mir-7080, mmu-mir-7081, mmu-mir-7082, mmu-mir-7087, mmu-mir-7089, mmu-mir-709, mmu-mir-7090, mmu-mir-7092, mmu-mir-7115, mmu-mir-7116,
mmu-mir-7119, mmu-mir-719, mmu-mir-721, mmu-mir-7219, mmu-mir-7225, mmu-mir-7227, mmu-mir-7237, mmu-mir-7238, mmu-mir-744, mmu-mir-761, mmu-mir-7646, mmu-mir-7647, mmu-mir-7648, mmu-mir-7650, mmu-mir-7651, mmu-mir-7652, mmu-mir-7654, mmu-mir-7655, mmu-mir-7658, mmu-mir-7661, mmu-mir-7663, mmu-mir-7665, mmu-mir-7668, mmu-mir-7669, mmu-mir-7670,
mmu-mir-7672, mmu-mir-7674, mmu-mir-7675, mmu-mir-7677, mmu-mir-7682, mmu-mir-7687, mmu-mir-7a-1, mmu-mir-8092, mmu-mir-8093, mmu-mir-8094, mmu-mir-8097, mmu-mir-8098, mmu-mir-8101, mmu-mir-8102, mmu-mir-8103, mmu-mir-8104, mmu-mir-8106, mmu-mir-8107, mmu-mir-8108, mmu-mir-8112, mmu-mir-8113, mmu-mir-8114, mmu-mir-8118, mmu-mir-8119, mmu-mir-872,
mmu-mir-877, mmu-mir-93, mmu-mir-9769, mmu-mir-98

Transcription factor: Cbfb (core binding factor beta)
